Organism: Homo sapiens
Source: miEAA, NPInter mature

microRNAs (45):
- hsa-miR-20b-3p
- hsa-miR-186-3p
- hsa-miR-613
- hsa-miR-93-3p
- hsa-miR-3184-3p
- hsa-miR-526b-3p
- hsa-miR-216a-3p
- hsa-miR-3666
- hsa-miR-34a-3p
- hsa-miR-365a-3p
- hsa-miR-202-3p
- hsa-miR-200c-3p
- hsa-miR-140-3p
- hsa-miR-409-5p
- hsa-miR-6835-3p
- hsa-miR-4295
- hsa-miR-129-5p
- hsa-miR-502-5p
- hsa-miR-130b-3p
- hsa-miR-532-3p
- hsa-miR-501-3p
- hsa-miR-519d-3p
- hsa-miR-106a-3p
- hsa-miR-371a-3p
- hsa-miR-486-3p
- hsa-miR-365b-3p
- hsa-miR-301a-3p
- hsa-miR-454-3p
- hsa-miR-106b-3p
- hsa-miR-708-3p
- hsa-miR-217-5p
- hsa-miR-219a-5p
- hsa-miR-493-5p
- hsa-miR-200b-5p
- hsa-miR-329-3p
- hsa-miR-488-3p
- hsa-miR-379-3p
- hsa-miR-19b-1-5p
- hsa-miR-152-3p
- hsa-miR-301b-3p
- hsa-miR-130a-3p
- hsa-miR-138-2-3p
- hsa-miR-7-2-3p
- hsa-miR-299-3p
- hsa-miR-214-5p

microRNA set: NUTM2A-AS1
